# negative regulation of interleukin-18-mediated signaling pathway (GO:2000493)

Organism: Mus musculus
Source: miEAA, GO Annotations indirect mature

microRNAs (9):
- mmu-miR-1195
- mmu-miR-1199-5p
- mmu-miR-17-5p
- mmu-miR-203-3p
- mmu-miR-24-3p
- mmu-miR-3089-5p
- mmu-miR-3106-5p
- mmu-miR-384-3p
- mmu-miR-546
